Organism: Homo sapiens
Source: miEAA, miRBase Seed family mature

microRNAs (1):
hsa-miR-5195-5p

microRNA set: ACCCCUA
